Gene set: GOBP_MAPK_CASCADE
Species: Homo sapiens
Database: MSigDB 2026.2.Hs, GO biological process
Description: MAPK cascade
Exact source: GO:0000165

Members (721):
PDE8B, ADRA2C, OPRM1, JCAD, IL13, IL15, GCG, NDRG4, EMILIN1, TRAF6, F2R, VEGFA, TAB3, BTLA, NRXN1, FGF19, TGFB1, ADCYAP1, KIT, MAP4K5, SH3GL2, CD40, DRD4, BMP2, CHI3L1,
ZNF675, CX3CL1, GPR37L1, CRIPTO, NRP1, CCL21, CAV2, CCR5, TAB1, XBP1, EDN1, PIK3R5, MAP3K8, EGFR, APIP, NOX4, EZH2, MIR519D, SEMA3A, LAX1, INSR, S100A12, PRXL2C, PLCB1, CRYAB,
MC5R, SH2D3C, SH2D3A, USP17L2, STK3, ROCK1, ELANE, SHANK3, SLA, FGFR2, MAPK10, MEN1, MYD88, FGF13, GCNT2, TRPV4, RNF41, FGF5, ITGA1, AIDA, CD44, PBK, EPHA7, SMAD3, HAND2,
ZDHHC9, LILRA5, MAP4K4, VEGFB, ERBB3, DKK1, PYCARD, PRKD2, STYX, RAMP3, ATF3, CCR1, MAP2K1, YWHAZ, ERN2, SLAMF1, FGF20, GRM5, CD300A, FFAR4, LILRB4, CSK, MIR92A1, CRKL, IL6R,
P2RY6, GAS6, ADRA1B, HTR2C, DUSP10, REN, RELL1, DUSP13B, MAP3K4, ALKAL1, RIPK1, NLRP6, ITGB1BP1, PRDM11, P2RX7, RAF1, OR2AT4, MAP3K20, EBI3, IL6, HAVCR2, MAPK7, CDK5RAP3, CGA, LPAR1,
PKHD1, MAPK13, PDGFB, STK40, BMPER, GPS2, ITGAV, TRAF2, SCG2, CARTPT, MAPK8, PTPN6, PAK5, OPRK1, GBA1, MECOM, FSHB, LYN, FCGR2B, FGF8, AGER, MAP3K10, IGF2, NOTCH1, YWHAE,
ATF2, MAPK11, TGFA, FGF7, MIR21, NPNT, MAP4K3, PPEF2, IL11, FSHR, GPR37, STK4, FGF3, SRC, MAPK8IP2, GSDME, POU4F2, DVL3, TNF, VRK2, SPRY4, ICAM1, DUSP29, MOS, PDGFC,
AKAP13, KSR2, NODAL, AKAP12, MAPKBP1, NELFE, MIR126, CSF1R, SH3RF3, TAOK3, NTF3, LGALS9, MAP2K6, FLT3, ALOX12B, UCHL1, QARS1, PIN1, TAB2, DSTYK, EIF2AK2, IL27, HTR2A, HSF1, TNIK,
DDR2, RCE1, MIR218-1, NF1, SYNJ2BP, INS, MIR181B1, EGF, MST1R, ZFP36L2, PER1, LTBR, CCL11, DUSP2, PRMT5, NOD2, GPS1, CDK12, NPSR1, GPNMB, SDCBP, WNT4, THBS1, DSC2, SPRY1,
ROCK2, ZNF622, MAP3K7, GDF15, EPHA2, PEBP1, CCN1, EZR, PTK2B, MYDGF, INAVA, MAP3K12, MAPK8IP1, MEF2C, SPAG9, MIR20A, IL26, IGBP1, APP, F2RL1, KLF4, PPP5C, CCN2, MAPK3, TRIM5,
CHRNA7, BIRC7, DHX33, FOXM1, STK38, MIR27B, FGFR3, WNT7B, KARS1, GRAP, AXIN1, NPFFR2, DUSP7, SEMA4C, IL1RAP, MYC, HRAS, GH1, DAB2IP, DUSP1, SPRED2, IL1R1, DAG1, DUSP4, GADD45A,
HRH4, MDFIC2, CEACAM1, FGF23, NBR1, LAPTM5, GSTP1, PTPRC, IL13RA2, PELI2, PTPN11, PEA15, PRDM15, CXCL17, DDT, PRKCD, PLVAP, IL34, DNAJC27, ERBB2, GAREM1, MAPK15, TAOK1, PIK3R6, MIR185,
SH3RF1, MTURN, MAP2K4, PTPN2, RAPGEF2, MAP2K3, ABCA7, MAPK1, AVPI1, FGB, WWC1, PP2D1, PAK3, RANBP9, GNAI2, SH3RF2, KLHDC10, MYOC, GBP1, TLR6, FGF10, CD24, TNFRSF11A, PECAM1, PDE8A,
MDFIC, MAP3K19, MIR181D, MAPKAPK5, S100A7, ITGB3, PDGFA, CCL19, FGF12, MID1, GDF6, LIF, MIR483, IKBKB, MIR133B, NR2C2, PTPRR, DEFB114, NRG1, MT3, CHRNA9, BCAR3, BIRC8, GHR, FGFR4,
MAP4K1, OSM, CHRNA10, CAV3, DUSP16, EPGN, FLT1, SBK2, FLT4, CD74, MFHAS1, DSG3, FKTN, TPD52L1, PDGFRA, MIR221, APELA, MAPK8IP3, MIR138-1, MIR503, GLIPR2, RIT2, ADRA1A, SPRED3, BRAP,
NTRK1, GRAP2, NAIP, AGT, PIK3R2, RGS14, PJA2, TNFRSF19, NCOR1, ADAM8, ANGPT1, RIPK2, AVPR1B, PAK1, ROBO1, SIRPA, MIF, ZFP36L1, ZDHHC17, GHRL, MIR133A1, CCR7, MDFI, GRIK2, MIR424,
ADORA1, TRIB1, CNKSR3, PDGFD, SPRY2, GPER1, EPHA4, CRACR2A, RASSF2, SERPINF2, WNT16, PLCG2, PSMD10, UNC5CL, STK39, ALOX15, CCDC88C, SH2B3, CRYBA1, MIR200C, DACT1, TMEM219, PDGFRB, IRAK4, ARHGEF6,
HDAC3, THPO, IAPP, TREM2, TLR9, MIR205, FGF4, MAP2K5, PRMT1, C5AR1, SCIMP, PDCD4, DENND2B, MAP3K11, NOTCH2, FGF1, DAB2, PPARG, STUB1, IGF1R, PHB1, ACKR3, MIR181A2, TLR7, CTSH,
LMO3, NEK10, PAGE4, DUSP19, NECAB2, PLA2G2A, MAPK9, FGF14, LRRK2, MISO1, CASR, WNT5A, CALCR, MAPK14, MAP3K21, SMPD1, SOD1, RAP1A, IL27RA, LAMTOR1, NHERF1, PLA2G5, TEK, MAP1LC3A, TIRAP,
PHLPP1, EPHA8, HTR2B, INHBA, SASH1, DUSP15, MBIP, IRAK1, APOE, GPR183, MIR27A, RASGRF1, MAPKAPK3, FGF18, CDK1, SHOC2, JUN, DUSP9, FBLN1, PTPN7, CAMKK2, MAP3K1, ADRB2, FGFR1, ADORA2A,
KLHL31, CBLC, GRM4, JAK2, SOX9, ACTA2, ADRB3, ADIPOQ, EPHB1, ZFP36, NRTN, ULK4, CIB1, IL2RG, MINK1, FGF17, IL2RB, RRAS, RPS6KA6, ADAM9, CCM2, PINK1, TENM1, STYXL2, HGF,
RYK, GFRAL, SACK1D, FZD10, BRAF, GRM1, IL1B, ARAF, DVL2, PRKCA, ARL6IP5, NPY, RELL2, DUSP26, PAK4, CYLD, SBNO1, PPP1CC, CD36, ROS1, GPBAR1, DAXX, EPHB2, SHC1, NPS,
MIRLET7B, PAQR3, ALKAL2, FPR2, GADD45G, GRB2, PRNP, LBH, DUSP5, NRK, TNFSF11, PABPN1, TIPE3, NRAS, ERRFI1, CAV1, PSCA, NPY5R, LAT, DRD2, ATP6AP2, CD81, MARCO, EDAR, ACE2,
ERP29, NFKB1, MAP4K2, MARVELD3, HMGB1, PIK3CG, NPPA, TLR4, IRAK3, TRAF7, TGFB2, LEP, DLG1, TRAF4, GPR55, KRAS, FGF22, FZD7, FGG, PPP1CB, MIR24-1, PDCD10, MAP3K9, NLK, IGFBP6,
NAMPT, ZMYND11, KSR1, RNF13, NTRK3, NKD1, PRKN, MAP3K15, PRKCZ, GADD45B, PPIA, KDR, DNAJA1, FN1, EPO, CLEC7A, MAP3K14, CRK, RBX1, SLCO3A1, PAK2, TLR3, PAK6, IL31RA, BMP4,
XIAP, MAPK4, SPRED1, SEMA6A, IL11RA, NGF, IGF1, WNT7A, STK25, SPHK1, DUSP22, ADRA2A, MAP3K6, ZC3H12A, IL6ST, MIR26A1, MAP2K2, MADD, FGF6, ARRB2, COPS5, MIR23A, RGS2, FCRL3, P2RY1,
PTPN1, WNK2, FAS, FGA, FERMT2, CFLAR, MIR145, SPRY3, PTGER4, FGF16, HIPK2, PHB2, EIF3A, MAPK6, MAPKAPK2, TNFRSF14, MAPK12, FGF2, IL15RA, RAP2A, SPI1, CD27, PTPN22, MAP3K13, ARHGAP8,
FBXW7, RASGRP1, CARD9, ARRB1, FGF21, ADRA2B, IL1A, FOXO1, PTPRJ, ERN1, SMAD4, SEMA7A, TBX1, EDN3, MAP2K7, ITCH, DUSP8, EDA2R, MAP3K5, RET, CCL3, TAOK2, SIRT3, WNK4, NPR2,
TRIB3, ERBB4, MAP3K3, NTRK2, IQGAP1, DUSP6, AMBP, FLCN, MAP3K2, PTPN3, PLA2G1B, RASGRP3, SOX2, BECN1, SLC30A10, DUSP3, HIPK3, TNIP1, SYK, PIK3CB, FGF9
